GO term: sterol biosynthetic process
Species: Rattus norvegicus
Database: Gene Ontology annotations
Description: The chemical reactions and pathways resulting in the formation of sterols, steroids with one or more hydroxyl groups and a hydrocarbon side-chain in the molecule.
Identifier: GO:0016126
Synonyms: sterol anabolism; sterol biosynthesis; sterol formation; sterol synthesis
Parent terms: is a steroid biosynthetic process; is a sterol metabolic process
Child terms with annotated genes: cholesterol biosynthetic process (33); zymosterol biosynthetic process (17)
Aspect: biological process
Evidence codes: IBA biological aspect of ancestor; IEA electronic annotation; ISO sequence orthology; ISS sequence or structural similarity; TAS traceable author statement

Genes annotated directly (7):
- Dhcr7 (7-dehydrocholesterol reductase): acts upstream of or within, ISO | involved in, IEA
- Ebp (EBP, cholestenol delta-isomerase): acts upstream of or within, ISO | involved in, TAS PMID:11171067
- Hmgcr (3-hydroxy-3-methylglutaryl-CoA reductase): involved in, IBA
- Insig1 (insulin induced gene 1): acts upstream of or within, ISO
- Insig2 (insulin induced gene 2): acts upstream of or within, ISO
- Pmvk (phosphomevalonate kinase): involved in, IEA; ISO
- Sqle (squalene epoxidase): involved in, IEA; ISS; IBA; ISO

Genes annotated directly: involved in, IEA (6):
- Nsdhl (NAD(P) dependent 3-beta-hydroxysteroid dehydrogenase NSDHL)
- Tm7sf2 (transmembrane 7 superfamily member 2)
- Fdft1 (farnesyl diphosphate farnesyl transferase 1)
- Fdps (farnesyl diphosphate synthase)
- Lbr (lamin B receptor)
- AABR07021955.1

Further genes annotated to more specific terms (21):
- Acat2 (acetyl-CoA acetyltransferase 2)
- Apoa1 (apolipoprotein A1)
- Arv1 (ARV1 fatty acid homeostasis modulator)
- Ces1d (carboxylesterase 1D)
- Cftr (CF transmembrane conductance regulator)
- Ch25h (cholesterol 25-hydroxylase)
- Cyp51 (cytochrome P450, family 51)
- Dhcr24 (24-dehydrocholesterol reductase)
- G6pd (glucose-6-phosphate dehydrogenase)
- Hmgcs1 (3-hydroxy-3-methylglutaryl-CoA synthase 1)
- Hsd17b7 (hydroxysteroid (17-beta) dehydrogenase 7)
- Idi1 (isopentenyl-diphosphate delta isomerase 1)
- Lipa (lipase A, lysosomal acid type)
- LOC120102490 (insulin-induced gene 1 protein-like)
- Lss (lanosterol synthase)
- Msmo1 (methylsterol monooxygenase 1)
- Mvd (mevalonate diphosphate decarboxylase)
- Mvk (mevalonate kinase)
- Npc1l1 (NPC1 like intracellular cholesterol transporter 1)
- Sc5d (sterol-C5-desaturase)
- Spatc1l (spermatogenesis and centriole associated 1-like)
